# focal segmental glomerulosclerosis 6

Organism: Mus musculus
Source: Alliance of Genome Resources disease annotations
Evidence codes: IEA electronic annotation

A focal segmental glomerulosclerosis that has material basis in an autosomal recessive mutation of the MYO1E gene on chromosome 15q22.2.

Associated genes (1):
- Myo1e (myosin IE): implicated via orthology, IEA based on MYO1E (Hsa)

Identifier: DOID:0111131
Synonyms: FSGS6; MYO1E-RELATED CONDITION
Parent terms: is a autosomal recessive disease; is a focal segmental glomerulosclerosis
